Organism: Bacillus subtilis 168
Source: iModulonDB, dataset modulome
Method: independent component analysis of an RNA expression compendium
Expression variance explained: 0.37%

Member genes:
- putB (BSU_03200): proline dehydrogenase (L-proline, NAD) [Amino acid transport and metabolism]
- putC (BSU_03210): 1-pyrroline-5-carboxylate dehydrogenase [Energy production and conversion]
- sr1 (BSU_14629): small regulatory RNA, regulatory peptide
- speD (BSU_29010): S-adenosylmethionine decarboxylase [Amino acid transport and metabolism]
- gapB (BSU_29020): glyceraldehyde-3-phosphate dehydrogenase 2 [Carbohydrate transport and metabolism]
- pckA (BSU_30560): phosphoenolpyruvate carboxykinase [Energy production and conversion]

iModulon: CcpN iModulon
Regulator: CcpN
Category: Cellular Processes
Overlap with the known regulon: precision 67%, recall 67%
